Organism: Homo sapiens
Source: ChEA3 tissue library, colon
Content: genes co-expressed with the factor in samples of this tissue

Co-expressed genes (300):
CCDC93 AP1G1 SNX30 ARHGAP35 ANKRD17 KDM3B ZBED4 STRN ARHGAP42 PPIL4 CLTC INO80 CNOT1 PUM1 CDYL PRR14L ARHGAP21 GOLGA4 LZIC MAGI3 FNBP1L ATE1 DSP PWWP2A EIF4G3
PLCH1 SP1 RSBN1 GABPA MYSM1 SETD2 DOCK1 TRIP12 SMC5 LCOR CUL3 LETM1 KIAA0753 TRAPPC10 MTMR8 LARP1B TCEA1P2 NSD3 ABCD3 SON MAPK6 AFDN REV1 LNX2 CMTM4
FOXJ3 TRIP11 MYO5B KIAA0232 USP24 AC096949.1 ZDHHC23 NSD2 BIVM-ERCC5 LMTK2 SLTM SHROOM3 TCF20 ASAP2 GPD2 BLTP3B ZFP91 ASH1L WAPL CASK GAREM1 PANK3 MLH3 BRWD3 LARP4B
SCYL2 ZNF644 CHD1 ECPAS MTMR4 PALS1 ACTR8 TLK2 KLHDC10 PHLPP2 MED14 FHIP1A NAPEPLD RMND5A MAP3K2 PRP4K BZW1P2 SCAF8 GPBP1L1 BPTF SLC38A1 TATDN2P2 ASXL2 KIF1B LATS1
HECTD1 AL109923.1 LRRC1 LRP6 DIP2B HOOK1 KIAA1671 SLC9A2 LRRC8D SACK1B ARFGEF2 PSD3 ZCCHC14 TSSK4 TOPORS OSBPL11 PARP4 DSG2 BRD10 RAD50 UBE3B OTUD3 RAB3GAP1 KAT6A DIDO1
NUP153 G3BP2 OSBP RAVER2 USP7 CTNND1 SHLD2 SLC25A24 ASB7 RP11-274B21.1 CHD8 CAPRIN1 AC026348.1 RREB1 PRKAR2A NIPBL PDE8A ATAD1 TET3 CTNNA1 EEA1 TSC1 TAF5 NIPA1 KDM1B
PDS5A SMC6 KIF21A ZC3H11A USP12 TMTC4 MED13 AKAP9 ZSCAN9 FAR1 UTP14C SPEN TGS1 ARFGEF1 SPTBN1 NUDT4B NUDT4P2 TRIM33 POLR3B CLMN TMOD3 MBOAT1 DOCK5 DNAJC13 ERBIN
PPM1A CD2AP WASHC2C CDS1 ATP8B1 TNRC6A PDZD8 ZNF33A CDC40 MTF1 SATB2 SH3RF1 DLG1 UBR2 RP11-731D1.1 BLTP1 RP11-1275J23.3 ANKHD1 BMP2K TMEM131 VWA8 DYRK1A MIER1 UFL1 TLCD4
BPNT2 PARD3 PRRC2C ATP2B1 MAP7 MYO1E PLCE1 UBR4 SH3D19 CDK13 PUM2 CPAP NFXL1 PANK1 CHD7 UBE3A MTUS1 RAPGEF5 DHX32 SOS2 TTC3 QSER1 SOCS6 ZFP62 ROCK2
NAA35 TUT7 FBXO28 FBXO11 IPMK ZSCAN29 SACM1L ZFYVE9 TRAPPC8 GSK3B KDM3A BDP1 KDM4C WASHC2A INO80D DMXL1 RP5-862P8.2 TRIO ZNF462 MORC3 ALDH18A1 TASOR2 NCOA2 SLC67A2 ZNF443
NRIP1 OPA1 CCNL2P1 PCNT AC127070.1 ZKSCAN1 AHNAK GSPT1 AC240274.1 FAM117B TLK1 ZNF609 EXPH5 TJP1 AGGF1 MIA3 NSFP1 FARP2 SLC25A39P1 RANBP2 FUBP1 BOD1L1 BRAF RC3H2 PPIP5K1
PPP4R2 ARHGEF11 TLN2 MAP3K7 DYNC1H1 PRPF38A ATP2A2 HEATR5B IPO8 TRAK1 ZNF398 ZNF41 TMF1 DICER1 CCDC186 VPS13D RALGAPA1 CRK MAP2K4 YWHAZ KRIT1 AL022067.1 STRBP CSTF3 KDM4A

Transcription factor: PRDM10 (PR/SET domain 10)
